Organism: Homo sapiens
Source: DISEASES (Jensen lab), knowledge channel; confidence from 1 to 5

Genes annotated directly (1):
- LMNA (lamin A/C): confidence 5, MedlinePlus

Further genes annotated to more specific terms (1):
POLR3A

Term: progeria
A progeroid syndrome characterized by extreme short stature, low body weight, early loss of hair, lipodystrophy, scleroderma, decreased joint mobility, osteolysis, and facial features that resemble aged persons that has material basis in mutation in the LMNA gene on chromosome 1q22.
Identifier: DOID:3911
Synonyms: HGPS; Hutchinson-Gilford disease; Hutchinson-Gilford progeria syndrome; Hutchinson-Gilford Progeria Syndromes; Hutchinson-Gilford syndrome
Parent terms: is a autosomal dominant disease; is a progeroid syndrome; is a inherited metabolic disorder; is a Premature Aging; is a Laminopathies
Child terms with annotated genes: Wiedemann-Rautenstrauch syndrome (1)
